Organism: Homo sapiens
Source: GeneSigDB
Tissue: Stem Cell
Study organism: Human
Platform: Affymetrix human genome U133 (HG-U133A and HG-133B)
Source paper: PMID 17699766, Table2b1

Genes (1):
CENPA

Signature: StemCell_Filippov07_04genes
Table 2b. List of genes down-regulated in U2OSE64b cells *Gene names represent gene symbols according to the HUGO Gene Nomenclature Committee. cGene annotation is based on the GeneOntology Consortium (http://www.geneontology.org/) and Affymetrix NetAffx Analysis Center (http://www.affymetrix.com/analysis/netaffx/index.affx).
